Organism: Canis lupus familiaris
Source: Gene Ontology annotations
Aspect: molecular function
Evidence codes: IEA electronic annotation

Genes annotated directly (1):
- GLRB (glycine receptor beta): enables, IEA

Further genes annotated to more specific terms (4):
GLRA1 GLRA2 GLRA4 GLRA3

GO term: extracellularly glycine-gated ion channel activity
Enables the transmembrane transfer of an ion by a channel that opens when glycine is bound by the channel complex or one of its constituent parts on the extracellular side of the plasma membrane.
Identifier: GO:0016933
Synonyms: extracellular-glycine-gated ion channel activity
Parent terms: is a excitatory extracellular ligand-gated monoatomic ion channel activity
Child terms with annotated genes: extracellularly glycine-gated chloride channel activity (5)
